RP11-512N21.3
Homo sapiens, miEAA, NPInter mature

microRNAs (10):
- hsa-miR-125a-3p
- hsa-miR-125b-5p
- hsa-miR-224-5p
- hsa-miR-331-3p
- hsa-miR-4319
- hsa-miR-495-3p
- hsa-miR-542-3p
- hsa-miR-5688
- hsa-miR-613
- hsa-miR-7-2-3p
